Gene set: klk10
Organism: Homo sapiens
Source: Harmonizome dataset GeneRIF Biological Term Annotations
Set type: biological term
Association: gene-biological term associations from literature-supported statements describing functions of genes
Measurement: association by literature curation
kallikrein-related peptidase 10. Kallikreins are a subgroup of serine proteases having diverse physiological functions. Growing evidence suggests that many kallikreins are implicated in carcinogenesis and some have potential as novel cancer and other disease biomarkers. This gene is one of the fifteen kallikrein subfamily members located in a cluster on chromosome 19. Its encoded protein is secreted and may play a role in suppression of tumorigenesis in breast and prostate cancers. Alternate splicing of this gene results in multiple transcript variants encoding the same protein. [provided by RefSeq, Jul 2008] (NCBI Entrez Gene Database, 5655)

Genes (8):
- CDH1 (cadherin 1)
- CGN (cingulin)
- CLDN4 (claudin 4)
- KLK10 (kallikrein related peptidase 10)
- KLK11 (kallikrein related peptidase 11)
- KLK3 (kallikrein related peptidase 3)
- KLK6 (kallikrein related peptidase 6)
- THEMIS2 (thymocyte selection associated family member 2)
